GEMIN5 K562
Homo sapiens, ENCODE eCLIP, as collected in the RBP Gene Set Collection v1.0

Content: genes whose RNA carries reproducible eCLIP peaks of the protein in the named cell line

Bound RNAs (1494):
AARS1, ABCB10, ABCC1, ABCE1, ABHD17A, ABO, ACAP3, ACTB, ACTG1, ACTN4, ACTR2, ACTR3, ADAMTS14, ADAMTSL4, ADARB1, ADAT3, ADD1, ADGRL1, ADNP, ADNP2, AEBP2, AFDN, AFDN-DT, AGAP1, AGAP3,
AGO2, AGPAT3, AGPS, AGRN, AHCTF1, AHCYL1, AHDC1, AHNAK, AHSA2P, AK3, AKIRIN2, AKT1, AKT2, ALAS2, ALDOA, ALDOC, ALKBH5, AMMECR1, ANAPC11, ANAPC2, ANKRD11, ANKRD12, ANKRD52, ANKRD9, ANKS6,
ANLN, ANP32A, ANP32B, ANP32E, ANXA1, ANXA11, AOX2P, AP2M1, API5, APLP2, APRT, ARCN1, ARFRP1, ARHGDIA, ARHGEF10, ARHGEF2, ARID1A, ARID3A, ARID4B, ARL6IP1, ARL8B, ARLN, ARMC10, ARPC1B, ARVCF,
ASH1L, ASMTL-AS1, ASPNAT, ASXL1, ATAD2, ATF4, ATF5, ATG3, ATN1, ATP13A3, ATP1A1, ATP2A2, ATP5F1A, ATP5F1B, ATP5F1C, ATP5F1D, ATP5F1E, ATP5IF1, ATP5MC2, ATP5MC3, ATP5MF, ATP5MF-PTCD1, ATP5MG, ATP5MK, ATP5PF,
ATP5PO, ATP6V0B, ATP6V0C, ATP6V1A, ATP6V1E1, ATP6V1F, ATXN10, ATXN2, ATXN7L3, AURKAIP1, AVL9, AXIN1, AZIN1, B2M, B4GALT2, B4GALT5, BAHCC1, BBC3, BCL2L11, BCL2L2-PABPN1, BCOR, BCR, BEX4, BICRAL, BLMH,
BLOC1S5-TXNDC5, BLVRB, BMP2K, BPTF, BRD2, BRD4, BRI3BP, BRPF3-AS1, BSG, BTBD7, BTG3, BTG3P1, BUB1, BUD31, C11orf58, C12orf57, C1QBP, C22orf39, CAB39, CACYBP, CALM1, CALM2, CALM3, CALR, CALU,
CANX, CAPN15, CAPN7, CAPZB, CAT, CBFA2T3, CBFB, CBX4, CCDC200, CCDC47, CCDC85B, CCNA2, CCNB1, CCNG1, CCNG2, CCNY, CCT2, CCT4, CCT5, CCT6A, CCT7, CCT8, CD164, CD2AP, CD46,
CD55, CD59, CD63, CD81, CDC16, CDC37, CDC42, CDC42BPA, CDC45, CDC73, CDCA5, CDCA8, CDK1, CDK19, CDK2AP1, CDK4, CDK6, CDK9, CDV3, CDYL, CEP350, CEP72, CERS2, CFL1, CHASERR,
CHCHD1, CHCHD10, CHCHD2, CHD1, CHD1-DT, CHD4, CHD7, CHFR, CHLSN, CHML, CHPF2, CHST2, CHSY1, CIAO1, CIAO2A, CISH, CIZ1, CKS1B, CKS2, CLASP1-AS1, CLASP2, CLCN7, CLIC1, CLK2, CLK3,
CLN6, CLNS1A, CLTA, CLTB, CMC2, CMIP, CMSS1, CNBP, CNIH4, CNNM3, CNOT6, COG3, COL18A1, COLGALT1, COMT, COPB1, COPE, COPS6, CORO1C, COX4I1, COX5A, COX5B, COX6A1, COX6B1, COX6C,
COX7A2, COX7B, COX7C, COX8A, COXFA4, CPNE1, CPNE7, CPOX, CREB1, CREBBP, CREG1, CRLS1, CROCC, CSE1L, CSNK1A1, CSNK1E, CSNK1G2, CSNK2A2, CST3, CTBP1, CTBP2, CTC1, CTDSP1, CTDSP2, CTNNAL1,
CTNNB1, CTSZ, CUL1, CUX1, CXXC5, CYBA, CYBRD1, CYC1, CYCS, CYP51A1, CYRIB, CYTOR, D2HGDH, DAD1, DAGLB, DARS1, DAZAP1, DCAF10, DCAF6, DCUN1D5, DDB1, DDOST, DDX17, DDX39A, DDX42,
DDX5, DDX50, DENND1A, DENND4B, DENND5A, DGCR2, DGCR8, DHRS3, DHRSX, DHX36, DIAPH1, DIDO1, DLAT, DLEU2, DLG1, DLK1, DNAAF5, DNAJA3, DNAJC19, DNAJC25, DNAJC25-GNG10, DNAJC5, DNPH1, DONSON, DOT1L,
DPP7, DR1, DRAP1, DRD4, DTNBP1, DUS1L, DUT, DVL1, DVL3, DYNC1H1, DYNLL1, DYNLL2, DYNLT2B, DYRK1A, ECI1, ECPAS, EDEM1, EDEM3, EEF1G, EEF2, EEIG2, EGFL7, EGR1, EHBP1L1, EHMT1,
EIF2AK1, EIF3A, EIF3B, EIF3D, EIF3E, EIF3K, EIF3M, EIF4A1, EIF4A2, EIF4G1, EIF4G3, EIF5, EIF5A, ELAVL1, ELF2, ELF4, ELOC, ELOVL5, EMC10, EME2, ENO1, ENTR1, ENTREP3, EPB41, EPHB4,
EPN1, EPPK1, ERCC1, ERF, ERP44, ESRRA, ESYT1, ESYT2, ETF1, ETFB, EZH2, EZR, FAAP20, FADS1, FADS2, FADS3, FAM117A, FAM178B, FAM193A, FAM193B, FAM20B, FAM241A, FAM76B, FASN, FASTK,
FBRSL1, FBXL19, FBXO30, FBXO7, FBXW2, FGD5-AS1, FGFR3, FIP1L1, FKBP1A, FKBP4, FKBP5, FKBP8, FLNA, FLOT2, FLVCR1, FMC1-LUC7L2, FNDC3B, FNTA, FOSL1, FOXK1, FOXK2, FRMD4B, FSCN1, FUBP3, FURIN,
FUS, FYTTD1, GAB3, GABBR1, GABPB1, GABPB1-IT1, GABRE, GADD45A, GALNT2, GAPDH, GAS6, GATA1, GATA2-AS1, GATAD1, GATAD2A, GATD1, GCLM, GDI1, GET4, GLG1, GLO1, GLRX5, GLUL, GMCL1, GNA11,
GNAI2, GNAS, GNB1, GNB1L, GOLGA3, GOLM2, GOT2, GP1BB, GPBP1L1, GPCPD1, GPX4, GRAMD1A, GRB10, GRB2, GRK6, GRSF1, GSE1, GSK3A, GSPT1, GSR, GSTO1, GTF2IRD1, GTF3A, GTPBP2, GTSF1,
GUF1, GUK1, GUSB, H1-10, H1-2, H1-3, H1-4, H2AC11, H2AC13, H2AC17, H2AC20, H2AC25, H2AC6, H2AX, H2AZ1, H2AZ2, H2BC11, H2BC13, H2BC15, H2BC18, H2BC21, H2BC4, H2BC5, H2BC7, H2BC8,
H3-3A, H3-3B, H3C12, H3C4, H4C1, H4C2, H4C5, H4C8, HADHA, HAGHL, HAPSTR1, HAUS3, HBE1, HBG1, HBG2, HBS1L, HBZ, HCFC1, HDAC2, HDAC4, HDDC2, HDGF, HDLBP, HECTD4, HIC2,
HINT1, HIPK1, HIRA, HIVEP1, HMBOX1, HMGB2, HMGB3, HMGCR, HMGN1, HMGN2, HNRNPA0, HNRNPA2B1, HNRNPAB, HNRNPC, HNRNPDL, HNRNPF, HNRNPH3, HNRNPK, HNRNPL, HNRNPLL, HNRNPR, HNRNPU, HNRNPUL1, HNRNPUL2, HNRNPUL2-BSCL2,
HOOK2, HOXB7, HOXB9, HP1BP3, HPCAL1, HPRT1, HRAS, HSP90AB1, HSPA1A, HSPA1B, HSPA5, HSPA8, HSPA9, HSPE1, HSPE1-MOB4, HSPG2, HTRA2, HUWE1, ICAM5, ICE2, ID1, IDH2, IDUA, IER2, IKZF1,
ILF3, ILRUN, INPP5E, INSIG1, INTS11, INTS13, IPO7, IRF2BP2, ISYNA1, JAG2, JARID2, JPT1, JUND, KAT2B, KBTBD11-OT1, KCMF1, KCNH2, KCTD15, KDELR2, KDM1A, KDM3A, KDM3B, KDM4B, KDM6A, KDM6B,
KHSRP, KIAA2013, KISS1R, KLC2, KLF10, KLF3, KLF6, KLHDC10, KLHDC3, KLHDC4, KLHL17, KLHL21, KLHL22, KLHL24, KMT2B, KMT2D, KMT2E, KMT5A, KNSTRN, KPNA4, KPNB1, KRTCAP2, LAMA5, LAMP2, LAPTM4A,
LAPTM4B, LARP1, LARP1B, LARP4B, LAS1L, LASP1, LDB1, LDHB, LDLR, LGALS1, LIMD1-AS1, LINC00115, LINC00324, LINC00511, LINC00533, LINC00910, LINC01003, LINC01089, LINC01138, LINC01597, LINC01667, LINC02980, LINC03009, LINC03126, LMAN1,
LMBR1, LMNA, LMNB1, LONP1, LRBA, LRPPRC, LRRC14, LRRC59, LRRC61, LSM14A, LSM2, LSM4, LTAP1, LTBP4, LTBR, LUC7L, LUC7L2, LYN, LZTR1, MACROD1, MACROH2A1, MAD2L1, MAFG, MAN1A1, MAN2A2,
MAP1LC3B, MAP2K1, MAP2K7, MAPK1, MAPK12, MAPK14, MAPK8, MAPK9, MAPKAPK2, MAPKAPK5, MARCHF7, MATCAP1, MAZ, MBD3, MBOAT2, MCFD2, MCL1, MCM3, MCM4, MCM7, MDH2, MDK, MEPCE, METAP1, METTL26,
MEX3B, MFSD12, MGAT3, MGAT4B, MGST3, MICALL2, MIER2, MIF, MIMS1, MIR1306, MIR142HG, MIR144, MIR16-1, MIR17HG, MIR18A, MIR19A, MIR210, MIR210HG, MIR23AHG, MIR3667HG, MIR3917, MIR6797, MIR92A1, MIRLET7A1, MIRLET7A1HG,
MIRLET7IHG, MKI67, MKKS, MKNK2, MLF2, MLLT1, MLXIP, MMADHC, MMP17, MNMIP1, MORC3, MPC2, MRFAP1, MRFAP1L2, MRPL34, MRPL41, MRPS16, MRPS35, MRPS6, MSL1, MSN, MT1X, MT2A, MTA1, MTA2,
MTCL2, MTG2, MTHFD1L, MVD, MXD3, MYB, MYC, MYDGF, MYL12A, MYLIP, MZT1, MZT2B, NAB1, NANS, NAP1L1, NAP1L4, NARF, NASP, NAT10, NAT14, NCAL1, NCAPG2, NCKAP1, NCOA4, NCOR2,
NDST1, NDUFA1, NDUFA11, NDUFA13, NDUFA2, NDUFB11, NDUFB2, NDUFB5, NDUFB6, NDUFB7, NDUFB9, NDUFC2, NDUFC2-KCTD14, NDUFS3, NDUFS6, NDUFS8, NDUFV1, NDUFV2, NEAT1, NELFA, NELFB, NENF, NEU1, NEURL4, NFATC3,
NFE2, NFE2L2, NFE2L3, NFIC, NFIX, NIBAN2, NME1, NME1-NME2, NME3, NME4, NMU, NOL4L, NOP14, NOP53, NOP56, NOP58, NPM1, NR2C2, NR2F6, NRF1, NSD2, NSUN2, NSUN6, NT5DC2, NT5M,
NUCB1, NUCKS1, NUCLEOLIN, NUDC, NUDT3, NUDT4, NUP153, NUP155, NUP210, NUP37, OAT, OAZ1, ODC1, OPN3, OSTC, OTUD5, OXA1L, OXSR1, P4HB, PA2G4, PABPC4, PABPN1, PACS1, PAIP2, PAPOLA,
PARD6B, PARK7, PARP1, PAXIP1, PAXIP1-DT, PBK, PBX2, PCBP1, PCGF3, PCGF3-AS1, PCMT1, PCNA, PCYOX1L, PDAP1, PDCD2, PDCD6, PDCD6-AHRR, PDE3B, PDHA1, PDIA5, PDIA6, PDLIM1, PFDN5, PFDN6, PFKFB3,
PFKL, PFN1, PGGHG, PGRMC2, PHACTR1, PHF1, PHF10, PHF14, PHF2, PHPT1, PIAS4, PICALM, PIEZO1, PIM2, PIP4K2A, PIP5K1C, PKD1P6, PKD1P6-NPIPP1, PKM, PKN3, PKNOX1, PKP4, PLD6, PLXNA1, PLXNA3,
PMS2P3, PNPLA2, PNPLA7, PNRC2, POLG-DT, POLN, POLR1E, POLR2F, POLR2H, POM121C, POU2F1, PPA1, PPAN, PPAN-P2RY11, PPARGC1B, PPAT, PPIA, PPIF, PPM1F, PPM1G, PPP1CB, PPP1CC, PPP1R12C, PPP1R14B, PPP1R15B,
PPP1R35, PPP2CA, PPP2CB, PPP2R5C, PPP4R3B, PPP6R1, PPP6R3, PRC1, PRDM10, PRDX1, PRDX2, PRDX3, PRDX4, PRDX5, PRELID1, PRKAR1A, PRKAR2B, PRKDC, PRPF8, PRR12, PRSS21, PSAP, PSMA1, PSMA5, PSMA6,
PSMA7, PSMB1, PSMB2, PSMB3, PSMB5, PSMB7, PSMD13, PSMD14, PSMD3, PSMD7, PSMD8, PSME4, PSMG1, PSMG4, PTBP1, PTBP3, PTCD1, PTCH2, PTGES3, PTMA, PTMS, PTOV1, PTP4A1, PTP4A2, PTPN11,
PTTG1, PTTG1IP, PXMP2, PYCR2, QKI, QPRT, QSER1, RAB10, RAB11FIP1, RAB12, RAB21, RAB24, RAB2A, RAB3GAP2, RAB5IF, RAB7A, RABGEF1, RABL6, RAC3, RACK1, RAF1, RAN, RANBP1, RAP1B, RASA3,
RASSF1, RBBP6, RBM10, RBM12, RBM14, RBM14-RBM4, RBM38, RCC1L, RCC2, RELN, RELT, REPIN1, RER1, RETREG2, REXO2, RFK, RGS20, RHOA, RHOBTB3, RHOF, RILPL1, RNASET2, RNF166, RNF187, RNF19B,
RNF213, RNF24, RNF26, RNF5, RNPEP, RNPEPL1, RNU1-117P, RNU1-11P, RNU1-133P, RNU1-136P, RNU1-138P, RNU1-148P, RNU1-14P, RNU1-18P, RNU1-2, RNU1-4, RNU1-42P, RNU1-5P, RNU1-67P, RNU1-84P, RNU1-94P, RNU2-2, RNU2-30P, RNU2-46P, RNU2-4P,
RNU2-6P, RNU4-1, RNU4-2, RNU4-36P, RNU4-46P, RNU4ATAC, RNU5E-4P, RNU5E-6P, RNU5F-1, RNU7-1, RNVU1-1, RNVU1-14, RNVU1-17, RNVU1-2, RNVU1-28, RNVU1-29, RO60, ROR2, RPL10A, RPL12, RPL13, RPL13A, RPL14, RPL17, RPL17-C18orf32,
RPL23A, RPL26, RPL27, RPL27A, RPL3, RPL31, RPL34, RPL35A, RPL36, RPL37, RPL37A, RPL4, RPL41, RPL7A, RPL8, RPL9, RPLP0, RPLP1, RPS10-NUDT3, RPS12, RPS13, RPS14, RPS15A, RPS16, RPS19,
RPS20, RPS21, RPS24, RPS25, RPS28, RPS29, RPS3, RPS3A, RPS5, RPS6, RPS6KA3, RPS7, RREB1, RSF1, RSKR, RTL10, RTN3, RTN4, RUBCNL, RUFY1, RXRA, SACK1A, SACK1D, SACK1H, SAMD1,
SAMD4B, SAR1A, SAT1, SCAF4, SCAF8, SCAMP4, SCARB1, SCARNA2, SCART1, SDC3, SDF2L1, SDF4, SDHA, SDHAF3, SEC13, SEC14L1, SEC61G, SELENOH, SEMA4C, SENP3, SENP3-EIF4A1, SENP6, SEPTIN2, SEPTIN5, SERBP1,
SERF2, SERP1, SESN3, SET, SETBP1-DT, SF1, SF3B6, SFT2D1, SH2B1, SH3GL1, SH3GLB2, SIN3A, SINHCAF, SIRT7, SIVA1, SKI, SKP1, SLC12A4, SLC12A7, SLC19A2, SLC1A5, SLC20A2, SLC25A1, SLC25A10, SLC25A23,
SLC25A28, SLC25A39, SLC25A43, SLC25A5, SLC25A6, SLC2A4RG, SLC30A10, SLC30A5, SLC35E1, SLC39A10, SLC39A7, SLC4A2, SLC5A3, SLC6A8, SLC71A1, SLC7A5, SLK, SMARCA4, SMARCA5, SMARCB1, SMC1A, SMC4, SMCHD1, SMDT1, SMG1P3,
SNAI3-AS1, SND1, SNHG32, SNHG5, SNHG7, SNORD101, SNORD105, SNORD18B, SNORD2, SNORD24, SNORD36C, SNORD42B, SNORD43, SNRNP70, SNRPA, SNRPB, SNRPD2, SNRPD3, SNRPE, SNRPF, SNRPG, SNX27, SNX9, SOD1, SON,
SOS1, SOX9-AS1, SP3, SPC25, SPCS1, SPCS3, SPEN, SPI1, SPIN1, SPN, SPPL2B, SPPL3, SPRED2, SPTLC2, SQLE, SQSTM1, SREBF1, SREBF2, SRI, SRP14-DT, SRP54, SRPK2, SRPRA, SRRM2, SRSF1,
SRSF2, SRSF3, SRSF4, SRSF6, SRSF7, SRSF9, SS18L1, SSBP3, SSBP4, SSR3, SSR4, SSRP1, SSU72, ST20, ST20-MTHFS, ST3GAL2, ST6GAL1, ST8SIA6, STARD4, STAT5B, STK11, STK25, STMN1, STMN3, STMP1,
STOML2, STRBP, STX10, STXBP2, SUMO2, SUMO3, SUN1, SURF4, SUZ12, SUZ12P1, TAF1, TAF10, TAL1, TALDO1, TANGO2, TAOK1, TAOK2, TARBP1, TARDBP, TBC1D22A, TBL1XR1, TBL2, TBX1, TCEA2, TCF12,
TCF3, TCP1, TEAD1, TELO2, TENT4A, TEX22, TEX261, TFE3, TFRC, TGFB1, TGFBR1, TGIF2-RAB5IF, TIMM13, TJP1, TK1, TLE3, TLE5, TM4SF19-DYNLT2B, TM9SF2, TM9SF3, TMBIM6, TMC5, TMC6, TMCO1, TMED5,
TMED7, TMED7-TICAM2, TMED9, TMEM14B, TMEM14C, TMEM165, TMEM167A, TMEM18, TMEM181, TMEM248, TMEM263, TMEM276-ZFTRAF1, TMEM74B, TMEM9, TMOD1, TMPO, TMSB4X, TMUB1, TMX2, TNK2, TNKS, TNPO2, TNPO3, TNRC18, TOMM20,
TOMM6, TOMM7, TOMM70, TOP2A, TOP2B, TOPBP1, TPM4, TPST2, TPTEP1, TPTEP2-CSNK1E, TPX2, TRA2A, TRA2B, TRAF4, TRAF7, TRAP1, TRIM11, TRIM24, TRIM28, TRIM56, TRIM65, TRIP13, TRIR, TRMT112, TRMT1L,
TRRAP, TSG101, TSN, TSPEAR-AS1, TTC3, TTLL9, TUBA1B, TUBA1C, TUBB4B, TUFM, TXN, TXNDC5, TXNIP, TXNL4A, TXNRD2, TYMS, U2AF2, UBA52, UBALD1, UBALD2, UBAP2L, UBB, UBC, UBE2M, UBE2O,
UBE2R2, UBE2S, UBE3A, UBE3C, UBE4B, UBL5, UBP1, UBR5, UBXN2A, UBXN6, UCHL5, UGCG, ULK1, UNC50, UNKL, UPF1, UQCR11, UQCRQ, URI1, USF2, USP10, USP12, USP14, USP3, USP38,
USP48, UVSSA, VAPA, VARS1, VASP, VCL, VCP, VEGFA, VEGFB, VKORC1L1, VTRNA1-1, WAC, WDR1, WDR12, WDR26, WDR36, WDR4, WDR74, WEE1, WNK1, WRN, WSB1, WSB2, WWP1, XPO6,
XYLT2, YARS1, YDJC, YES1, YIPF4, YME1L1, YTHDF1, YTHDF2, YWHAB, YWHAE, YWHAH, YWHAQ, YWHAZ, YY1, YY1-DT, YY1AP1, ZBED1, ZBED10P, ZBTB5, ZBTB7A, ZDHHC14, ZDHHC8, ZFP36L2, ZFP90, ZFPM1,
ZFTRAF1, ZNF276, ZNF282, ZNF316, ZNF514, ZNF586, ZNF587B, ZNF595, ZNF598, ZNF639, ZNF700, ZNF706, ZNF768, ZNF775, ZNF787, ZNRF1, ZNRF2P1, ZYG11B, ZYX
